HECTD2
Homo sapiens, miEAA, miRTarBase mature

microRNAs (8):
hsa-miR-2113 hsa-miR-218-5p hsa-miR-221-3p hsa-miR-335-5p hsa-miR-340-5p hsa-miR-4445-5p hsa-miR-5010-3p hsa-miR-636
